Organism: Rattus norvegicus
Source: miEAA, GO Annotations indirect mature

microRNAs (1):
rno-miR-30a-5p

microRNA set: dorsal/ventral neural tube patterning (GO:0021904)
